abnormal extrahepatic bile duct morphology
Mus musculus, Mouse Genome Informatics, Mammalian Phenotype annotations of single-gene genotypes

any structural anomaly of the passages external to the liver for the conveyance of bile

Identifier: MP:0009498
Synonyms: abnormal extrahepatic biliary system morphology
Parent terms: is a abnormal bile duct morphology
Child terms with annotated genes: abnormal cystic duct morphology (8); abnormal common bile duct morphology (4)

Genes whose perturbation gives this phenotype (4):
- Pkhd1 (polycystic kidney and hepatic disease 1): Pkhd1<tm1Sswi>/Pkhd1<tm1Sswi> PMID:18286309
- Sox17 (SRY (sex determining region Y)-box 17): Sox17<tm1Ysk>/Sox17<+> PMID:23293295
- Hes1 (hes family bHLH transcription factor 1): Hes1<tm1Fgu>/Hes1<tm1Fgu> PMID:19619492
- Arl3 (ADP-ribosylation factor-like 3): Arl3<Gt(OST263303)Lex>/Arl3<Gt(OST263303)Lex> PMID:16565502

Further genes annotated to more specific terms (10):
Rala, Thbs1, Morc2a, Ehbp1l1, Shh, Trappc9, Coro1c, Pkd1, Mybphl, Zmynd11
